Organism: Homo sapiens
Source: Enrichr library huMAP
Set type: proteins that physically interact with the named protein or belong to its complex
Resource: http://proteincomplexes.org/

Genes (12):
PSMA5 PSMA2 PSMB3 PSMA1 PSMB1 PSME2 PSMB7 PSME4 PSMG3 PSMG2 PSMB10 PSMA7

Gene set: PSMB9
